# Pleomorphic adenoma of parotid gland

Organism: Homo sapiens
Source: DisGeNET, all sources
Class: Neoplastic Process

Score below 0.1, mostly text-mined (7):
CDKN2A BRCA1 FHIT IL6 STAT3 HMGA2 H3P10

UMLS: C0349571
